Renal potassium wasting
Homo sapiens, Human Phenotype Ontology gene annotations

High urine potassium in the presence of hypokalemia.

Identifier: HP:0000128
Synonyms: Renal K wasting
Parent terms: is a Abnormal urine potassium concentration

Genes with this phenotype in their diseases (6):
- ATP1A1 (ATPase Na+/K+ transporting subunit alpha 1): hypomagnesemia, seizures, and impaired intellectual development 2 (OMIM:618314); Primary hypomagnesemia-refractory seizures-intellectual disability syndrome (ORPHA:564178, frequent)
- CLCNKB (chloride voltage-gated channel Kb): Gitelman syndrome (ORPHA:358, occasional); Bartter disease type 3 (OMIM:607364)
- KCNJ1 (potassium inwardly rectifying channel subfamily J member 1): Bartter disease type 2 (OMIM:241200)
- KCNJ10 (potassium inwardly rectifying channel subfamily J member 10): EAST syndrome (OMIM:612780, 10/10)
- SLC12A1 (solute carrier family 12 member 1): Bartter disease type 1 (OMIM:601678)
- SLC12A3 (solute carrier family 12 member 3): Gitelman syndrome (OMIM:263800); Gitelman syndrome (ORPHA:358, occasional)
